DLX2 (distal-less homeobox 2)
Homo sapiens, ChEA3 tissue library, muscle

Content: genes co-expressed with the factor in samples of this tissue

Co-expressed genes (300):
ISLR, F8A2, IL11, STATH, TGFB1, RP11-566K11.2, RP11-126O22.7, ISLR2, CLCF1, LRRC15, KRTAP4-8, CARMIL2, GATA2, SNAI1, OR9S24P, SPMAP1, NPPC, SACK1G, AADAC, TMEM59L, RP11-126O22.9, SAMD11, KLK9, AMTN, CTU1,
AC018755.16, RP11-126O22.3, FOXC2, KRTAP4-12, AF131216.1, CRLF1, RP11-345P4.11, UCN2, GPAA1, SLC25A22, SPHK1, PRSS3, AC005077.14, VASN, ZNF804A, PTGER1, YRDC, DUSP2, DIRAS3, FOSL1, RP11-126O22.2, FOXD1, TEKTL1, EGR4, DUX4L51,
ALG3, ADAT3, RP11-432M8.6, PPAN-P2RY11, METRN, SPACA4, IGLV8OR8-1, TSPO, ELK1P1, MBOAT7, OR2M7, IGFBP1, RP11-293G6__B.8, RP1-90J20.14, ASTL, SH3BGRL3, AC138647.1, APCDD1L, TMEM97P2, TFAP2A, DADB-127H9.10, DIO2, STX1A, PUSL1, ABC13-47488600E17.1,
FGF3, RARRES2P5, MALL, AC013268.4, BSPH1, SLC22A6, LRP11, GALR2, TMEM184B, SLC25A1P1, RP11-126O22.11, CBARP, AC007064.29, FTH1P6, RP11-701B6.1, BNIP3P32, POM121B, KB-1183D5.16, RP11-767C6.1, TPBG, SRM, DLX1, GP5, TRPV4, LMF2,
REEP4, SLC52A2, PRR7, PROZ, SLC17A9, RPS6P23, RP11-697E2.7, GTF2IP22, C11orf91, BTBD7P2, KCNH4, PRRX2, BDKRB1, RCE1, PRAF2, BCL3, SLC7A5, SLC16A13, BICD1P1, PCNX3, TOX2, RBMY1F, FXYD5, GALR3, CALHM3,
OR2G6, GAPDHP50, KLF16, RBM14, GFI1, AC139712.2, MFSD12, SAPCD2P4, EFCAB8, RAVER1, NCLN, TGIF2P1, KRT8P42, RP11-497J7.1, NPDC1, RP11-572H4.1, NKX1-1, FGFRL1, YDJC, LCE4A, SCARF2, SH3RF1, KLHDC7B, NTSR1, RP11-2G1.3,
CYP2S1, H2AX, TMEM185B, KCNH3, USP24P1, RP11-498M14.2, AP5B1, TRNP1, TUBA1C, GPR150, PHLDA2, SNORC, ENG, OR11L1, RP11-126O22.1, SLC38A12, PIEZO1, PGLS, INTS5, PRNT, PRR35, ITPR3, IZUMO1R, CCDC85B, CTD-2021A8.3,
WNT7B, PTBP1P, PPIAP27, SIGLEC21P, TOR4A, RP1-172H20.4, SMPD4, SLC7A1, ATP13A1, BSCL2, RIN1, TLCD3A, TTLL12, SCO2, FAM180A, RP11-314A15.3, MSX1, ASB6, IMPDH1, PRDM8, FBLN2, KRTAP10-11, MEX3D, PLK1, SLC10A3,
MTCYBP29, RP11-476I15.6, MYADM, LHFPL7, KCNN4, YIF1B, CTC-518B2.8, ADISSP, AC023908.1, CYP2T3P, FAM86LP, B3GALT6, ELF4, GABRB1, KRT8P3, CDA, MPC1L, SHISAL2B, PKMYT1, IL17C, FURIN, KLHL17, PIGO, AC016831.6, RP1-85D24.2,
GRINA, TENT4A, MOS, MAP1S, FREY1, RP11-326K13.2, NGEF, CHPF, CACNG7, C11orf24, TLCD1, RP11-395B20.2, RANGAP1, AF238378.7, PRLH, NDOR1, ZDHHC12, FBXL9P, SOAT2, RFT1, OR1J4, FGF16, EGR3, SIGMAR1, MIEF1,
NUP188, ATP6V0C, DKK1, TSKU, HTR6, ZDHHC8, CYB561D2, ENTREP3, G6PC3, KRTAP4-7, RHOG, QRFP, LOC440461, RBPJL, POM121C, OR52E4, SHISA5, SHB, KLHL26, SLC25A10, FOXP3, CTA-313A17.5, PLOD3, SLC35A2, PPRC1,
IPO4, C9orf40, ZFPM1, ADAM15, XPO6, PLK3, RP11-64D22.5, OR5C1, LRRC8A, TMEM214, MIER2, OSCAR, MOGS, DUX4L9, HIRA, PLAUR, RP11-679I18.4, PTGS1, ABHD14B, RP11-763B22.7, HMGA1, FOXG1, SMAGP, FBXL6, WDR4
